microRNA set: GO0050709 negative regulation of protein secretion
Species: Homo sapiens
Database: miEAA, miRWalk GO mature

microRNAs (11):
hsa-let-7d, hsa-miR-124-3p, hsa-miR-146a-5p, hsa-miR-196a-5p, hsa-miR-24-3p, hsa-miR-26b-5p, hsa-miR-30a-5p, hsa-miR-335-5p, hsa-miR-615-3p, hsa-miR-7-5p, hsa-miR-98-5p
